Organism: Mus musculus
Source: miEAA, miRTarBase mature

microRNAs (1):
- mmu-miR-712-5p

microRNA set: Elf4
